# PMC9579367-Table 1.xlsx-GSE14520 DOWN-Gene Symbol

Organism: Homo sapiens
Source: Enrichr library Rummagene signatures
Set type: gene sets mined from supplementary tables of open-access papers
Resource: https://rummagene.com/

Labelled down (567):
AASS, ABAT, ABCA6, ABCA8, ABCB4, ABCC6, ABCG2, ABCG5, ABHD2, ABHD6, ACAA1, ACAA2, ACACB, ACADL, ACADS, ACADSB, ACADVL, ACBD4, ACOX2, ACSL1, ACSL5, ACSM2A, ACSM2B, ACSM3, ACSM5,
ACY1, ADAMTSL2, ADAMTSL3, ADCY1, ADGRA3, ADGRG6, ADH1A, ADH1B, ADH1C, ADI1, ADRA1A, AFM, AGL, AGXT, AKR1C1, AKR1C2, AKR1C3, AKR1C4, AKR1D1, AKR7A2, AKR7A3, AKR7L, ALAS1, ALB, ALDH1B1,
ALDH1L1, ALDH2, ALDH4A1, ALDH5A1, ALDH6A1, ALDH8A1, ALDOB, AMACR, ANGPTL3, ANGPTL4, ANK3, ANO1, ANXA10, AOX1, APCS, APOA1, APOC3, APOC4, APOF, AQP3, AQP9, AR, ARG1, ASGR1, ASL,
ASPA, ASPN, ASS1, ATF5, AUTS2, AZGP1, BAAT, BBOX1, BCHE, BCKDHB, BDH1, BDH2, BGN, BHMT2, C1QTNF1, C1R, C1RL, C1S, C4BPA, C6, C7, C8A, C8B, C9, CA2,
CA5A, CAPN3, CAT, CBR4, CBS, CCL15, CCL19, CCL21, CCL23, CCN1, CD14, CD163, CD1D, CD209, CD302, CD4, CD5L, CD81, CDA, CDC14B, CDC14C, CDC37L1, CDHR2, CDHR5, CDO1,
CES1, CES1P1, CES2, CFI, CFP, CFTR, CHRD, CHST4, CIDEB, CLEC1B, CLU, COBLL1, COL6A1, COL6A2, COLEC11, COMT, CP, CPEB3, CPN1, CPN2, CPS1, CPT2, CRHBP, CRISPLD2, CRYL1,
CSAD, CTH, CTSO, CUX2, CXCL1, CXCL12, CXCL14, CXCL2, CXCL3, CYFIP2, CYP1A1, CYP1A2, CYP26A1, CYP2A13, CYP2A6, CYP2A7, CYP2B6, CYP2C18, CYP2C19, CYP2C9, CYP2D6, CYP2D7, CYP2E1, CYP2J2, CYP39A1,
CYP3A43, CYP3A5, CYP4A11, CYP4A22, CYP4F3, DAO, DCN, DCXR, DEFB1, DHODH, DHRS1, DHTKD1, DIO1, DMD, DNAJC12, DNASE1L3, DPT, DPYS, DUSP1, DUSP6, ECHDC2, ECHDC3, ECHS1, ECM1, ECM2,
EDNRB, EFHD1, EGR1, EHHADH, EIF5, ENO3, ENPEP, ENTPD5, EPB41L4B, EPHX2, ESR1, ETFDH, ETNPPL, ETS2, EXPH5, F11, F12, F9, FABP1, FAH, FAHD2A, FAHD2B, FAM13A, FAM149A, FAXDC2,
FBLN5, FBP1, FCGR2A, FCGR2B, FCGR2C, FCN1, FCN2, FETUB, FGA, FGB, FGFR2, FMO2, FMO3, FMO4, FOLH1, FOLH1B, FOS, FOSB, FOXO1, FST, FTCD, FXYD1, FYN, G0S2, G6PC1,
GABARAPL1, GABARAPL3, GADD45A, GADD45B, GCDH, GCGR, GCH1, GCKR, GGT5, GHR, GJB6, GLS2, GLYAT, GNE, GNMT, GOT2, GPD1, GPLD1, GPM6A, GRAMD1C, GREM2, GRHPR, GSTA1, GSTA2, GSTA3,
GSTA5, GSTM2, GSTZ1, GYS2, HAAO, HABP2, HADH, HAGH, HAL, HAMP, HAO1, HAO2, HBA1, HBA2, HBB, HBD, HDAC6, HGD, HGF, HGFAC, HLF, HMGCL, HMGCS2, HP, HPD,
HPGD, HPR, HPX, HRG, HSD11B1, HSD17B2, HSD17B6, HYAL1, ID1, ID2, ID4, IER2, IFITM1, IFITM3, IGF1, IGFALS, IGFBP1, IGFBP3, IGFBP4, IL1RAP, IRF8, ITIH1, ITIH4, IVD, JCHAIN,
JUNB, KAZN, KCNJ8, KCNN2, KDM8, KHK, KLF9, KLHL2, KLKB1, KMO, KYNU, LCAT, LECT2, LEPR, LHX2, LIME1, LIPC, LIPG, LONP2, LUM, LY6E, LYVE1, MACROD1, MAGI1, MAN1C1,
MARCO, MASP2, MAT1A, MBL2, MFAP3L, MGLL, MME, MMUT, MPC1, MPDZ, MRC1, MS4A6A, MS4A6E, MSRA, MST1, MST1L, MT1X, MT2A, MTHFD1, MTTP, MYLK, MYO10, N4BP2L1, NAAA, NAT1,
NAT2, NDRG2, NMRK1, NNMT, NPC1L1, NPY1R, NR0B2, NR1I2, NR1I3, NR3C2, NR4A1, NR4A2, NSUN6, OAT, OGDHL, OLFML3, OTC, PAMR1, PBLD, PCK1, PCK2, PCOLCE, PCSK6, PDGFC, PDGFRA,
PDK4, PDLIM5, PEMT, PER1, PFKFB1, PGM1, PHGDH, PHLDA1, PIK3R1, PIPOX, PLAAT3, PLAC8, PLG, PLIN1, PLPP3, PLSCR4, PON1, PON3, PPARGC1A, PPP1R1A, PRELP, PRG4, PRKAG2, PROC, PRODH,
PRODH2, PROZ, PSD3, PTGIS, PTH1R, PXMP2, PZP, QDPR, RAB17, RAB26, RBL2, RBP1, RCAN1, RCL1, RDH16, RDH5, RETREG1, RGN, RHOB, RIDA, RNASE4, RND3, RNF125, RORA, RUNDC3B,
SAA1, SAA2, SAA4, SARDH, SATB1, SCP2, SDS, SEC14L2, SELENBP1, SERPINA10, SERPINC1, SERPINE1, SERPINF2, SERPING1, SH3YL1, SHBG, SHMT1, SIGIRR, SIK1, SKAP1, SLC10A1, SLC16A2, SLC16A4, SLC17A2, SLC17A3,
SLC1A1, SLC1A2, SLC22A1, SLC22A7, SLC23A2, SLC25A15, SLC27A2, SLC27A5, SLC28A1, SLC2A2, SLC35D1, SLC37A4, SLC38A2, SLC38A4, SLC46A3, SLC47A1, SLC47A2, SLC4A4, SLC6A12, SLC6A13, SLC6A16, SLCO1B1, SLCO1B3, SLCO1B7, SLCO2B1,
SMAD6, SOCS2, SORBS2, SORD, SORL1, SOX5, SPATA6L, SPP2, SRD5A1, SRD5A2, SRPX, ST3GAL6, STAB1, STAB2, STARD5, STEAP3, SULT1A1, SULT1A2, SULT1A3, SULT1A4, SULT1E1, SULT2A1, SYNE1, TACSTD2, TAT,
TBXA2R, TCIM, TDO2, TF, TFR2, TKFC, TMEM131L, TMEM45A, TMEM47, TNS2, TNXA, TNXB, TPD52L1, TRIB1, TSC22D3, TSHZ1, TSKU, TTC38, TTR, TXNIP, UGT1A3, UGT1A4, UGT1A5, UGT1A6, UGT2B10,
UGT2B11, UGT2B15, UGT2B17, UGT2B28, UGT2B4, UGT2B7, UPB1, VIPR1, VNN1, VSIG4, XDH, ZBTB16, ZBTB20, ZC3H13, ZCCHC24, ZFP36, ZGPAT

Study: PMC9579367, GSE14520
